SACM1L
Homo sapiens, Harmonizome dataset Pathway Commons Protein-Protein Interactions

SAC1 suppressor of actin mutations 1-like (yeast).  (NCBI Entrez Gene Database, 22908)

Link: http://www.ncbi.nlm.nih.gov/gene/22908
Set type: interacting protein
Association: protein-protein associations from low-throughput or high-throughput protein-protein interaction data
Measurement: association by data aggregation

Genes (1068):
ABHD12, ABI1, ABR, ACAP2, ACOT11, ACOT8, ACSF2, ACSL1, ACSL3, ACSL4, ACTB, ACTN4, ADAM10, ADRM1, AFG3L2, AGK, AGPS, AHNAK, AIDA, AIFM1, AKAP8L, AKT1S1, ALDH3A2, ALG1, ALYREF,
ANAPC7, ANKFY1, ANKRD11, ANXA1, ANXA11, ANXA2, ANXA3, ANXA4, ANXA5, ANXA6, ANXA7, ANXA9, AP1G1, AP1M2, AP1S1, AP2A1, AP2A2, AP2B1, AP2M1, AP3B1, AP3D1, AP3M1, AP3S1, APMAP, APPL2,
ARAF, ARAP1, ARAP3, ARCN1, ARF1, ARF4, ARF6, ARFGEF1, ARFGEF2, ARFRP1, ARHGAP1, ARHGAP17, ARHGAP18, ARHGAP35, ARHGAP8, ARHGEF1, ARHGEF10L, ARHGEF2, ARHGEF26, ARL1, ARL15, ARL2, ARL5A, ARL6IP1, ARL8A,
ARL8B, ASAH1, ASPH, ASPSCR1, ATAD3A, ATAD3B, ATG3, ATG5, ATG7, ATM, ATP1A1, ATP1B3, ATP2A2, ATP2B4, ATP5F1A, ATP5F1B, ATP5F1C, ATP5F1D, ATP5MF, ATP5MG, ATP5MK, ATP5PB, ATP5PD, ATP5PF, ATP5PO,
ATP6V0C, ATP6V0D1, ATP6V1A, ATP6V1B2, ATP6V1C1, ATP6V1C2, ATP6V1D, ATP6V1E1, ATP6V1G1, ATP6V1H, ATR, ATXN10, ATXN2L, AUP1, AURKB, B3GNT1, BAG2, BAIAP2, BAX, BAZ1A, BAZ1B, BCAP29, BCAP31, BCCIP, BET1,
BIN1, BLOC1S1, BLOC1S2, BLOC1S4, BLOC1S5, BLOC1S6, BNIP1, BSG, BZW1, C1QBP, C3, CAB39, CACYBP, CAD, CADPS2, CALM1, CALR, CANX, CAPRIN1, CASK, CCDC124, CCDC47, CCDC50, CCDC85C, CCNC,
CCND1, CCT2, CCT5, CCT7, CDC23, CDC42, CDC42BPB, CDC42BPG, CDC42SE2, CDC5L, CDIPT, CDK1, CDK11A, CDK19, CDK4, CDK5, CENPV, CEPT1, CERS1, CFL1, CHCHD3, CHCHD6, CHD3, CHD4, CHEK1,
CHMP1A, CHMP1B, CHMP2A, CHMP5, CHMP6, CHP1, CIB1, CIP2A, CISD2, CKAP5, CLASP2, CLCC1, CLCN7, CLN5, CLPB, CLPP, CLPTM1, CLPX, CLTA, CLTC, CNN2, CNPY3, COG3, COG4, COG5,
COMMD3, COMT, COPA, COPB1, COPB2, COPE, COPG1, COPZ1, COX17, COX4I1, COX5A, COX6C, COXFA4, CPLX1, CPNE1, CPNE3, CPT2, CREB3, CSE1L, CSNK1A1, CSNK1D, CSNK2A2, CSTF1, CTNNB1, CTNND1,
CTSA, CUX1, CYB5B, CYB5R3, CYP51A1, DAD1, DCTN2, DCTN3, DDB1, DDOST, DDX20, DGKK, DGKQ, DHCR7, DHRS7, DHRS7B, DIAPH1, DIDO1, DNAJA1, DNAJA2, DNAJA4, DNAJB12, DNAJC11, DNAJC7, DNM1L,
DNM2, DNMBP, DOCK1, DOCK5, DOCK6, DOP1B, DPM1, DST, DTNBP1, DUSP3, DYNC1H1, DYNC1I2, DYNC1LI1, DYNC1LI2, DYNLL1, DYNLRB1, ECPAS, ECSIT, EEF1B2, EEF1G, EEF2, EGFR, EHD1, EHD4, EIF2B1,
EIF2B2, EIF2B3, EIF2B4, EIF2B5, EIF2D, EIF2S1, EIF4A1, ELMO3, ELOB, ELOC, EMD, EPB41L2, EPB41L5, EPHA2, EPHB2, EPHX1, EPRS1, EPS8, EPS8L2, EPS8L3, ERBB3, ERBIN, ERGIC1, ERGIC2, ERGIC3,
ERLIN1, ERLIN2, ESYT1, ESYT2, EXOC1, EXOC2, EXOC3, EXOC4, EXOC5, EXOC6, EXOC7, EXOC8, EXPH5, FAF2, FAM162A, FAM186B, FANCD2, FANCI, FAR1, FDFT1, FERMT1, FGD3, FGD4, FIG4, FKBP8,
FLII, FLNB, FLOT1, FNBP1L, FRMPD3, GAA, GADD45GIP1, GALC, GAPVD1, GBA1, GBF1, GCN1, GDI2, GDPD1, GID8, GIGYF1, GIGYF2, GLUD1, GLYR1, GM2A, GNA11, GNAI1, GNAI2, GNAI3, GNAQ,
GNAS, GNB1, GNB3, GNPAT, GOLGA2, GOLGA7, GOLIM4, GOLPH3, GOLPH3L, GOLT1B, GOPC, GOSR1, GOSR2, GPAT4, GPRC5A, GRB2, GRIPAP1, GRTP1, GSK3B, GTF3C3, GTF3C5, GTPBP1, HACD3, HADHA, HADHB,
HAUS1, HAUS3, HAX1, HCFC1, HEATR1, HECTD1, HGS, HIP1, HIP1R, HLA-B, HLA-C, HM13, HNRNPD, HNRNPDL, HNRNPK, HNRNPM, HOOK1, HOOK2, HSD17B12, HSP90AA1, HSP90AB1, HSPA1B, HSPA6, HSPA8, HSPBP1,
HSPD1, HTT, HUWE1, IARS1, ILK, ILKAP, IMMT, IMPDH2, IPCEF1, IPO7, IPO8, IQGAP1, IQGAP2, IQGAP3, IRAK1, IRF9, IRS4, IST1, ITPK1, JAK1, KHDRBS1, KIF11, KIF1A, KIF20B, KIF2A,
KIF4A, KIF5B, KIFC1, KLC1, KLC2, KLC4, KLHDC2, KNTC1, KPNA2, KPNB1, KRTCAP2, LAMP1, LAMP2, LAMTOR3, LANCL1, LEMD3, LETM1, LGMN, LGR5, LIN7C, LMAN1, LMAN2, LMBR1, LMO7, LPCAT1,
LRBA, LRCH4, LRP10, LRPPRC, LRRC59, LSG1, LYN, LYPLAL1, M6PR, MAD2L1, MAIP1, MAP1S, MAP2K2, MAP2K3, MAP2K4, MAPK1, MAPK13, MAPK14, MAPK3, MAPK7, MAPK8, MAPK8IP3, MAPKAPK2, MAPKAPK3, MAPRE1,
MARK2, MARS1, MCM2, MDN1, MED12, MED13, MED13L, MED14, MED15, MED16, MED17, MED20, MED23, MED24, MED25, MED26, MED27, MED29, MED4, MED8, MED9, MLF2, MLLT11, MMS19, MOB1B,
MOGS, MON2, MOSPD2, MTA2, MTDH, MTOR, MTX1, MVB12A, MVP, MYH9, MYO6, MYO7B, MYOF, NAAA, NAGLU, NAP1L1, NAPA, NAPG, NCAPG, NCLN, NCSTN, NDUFA13, NDUFA5, NDUFA8, NDUFAF3,
NDUFAF4, NDUFS2, NDUFS3, NDUFS7, NEDD1, NEK6, NEK9, NEU1, NF1, NF2, NIBAN2, NIPSNAP1, NKIRAS2, NLRX1, NOMO1, NOMO3, NOP58, NRAS, NRBP1, NSDHL, NSF, NSMCE3, NUCLEOLIN, NUDC, NUP205,
NUP210, NUP50, NUP93, OSBP, OSBPL10, OSBPL11, OSBPL3, OSBPL8, OXSR1, PABPC1, PACSIN2, PARP1, PCBP1, PCBP2, PCNA, PCTP, PCYOX1, PDCD4, PDCD6, PDCD6IP, PDS5A, PDS5B, PDZD8, PGAM5, PGRMC1,
PGRMC2, PHB1, PHB2, PHGDH, PHLDA2, PHLDA3, PICK1, PIK3C2B, PIK3R1, PIK3R4, PIKFYVE, PIN1, PITPNA, PITPNB, PITPNM1, PKN2, PLA2G4A, PLA2G4B, PLEC, PLEK2, PLEKHA1, PLEKHA2, PLEKHA5, PLEKHA7, PLEKHF2,
PLEKHG3, PLEKHH1, PLIN3, PLS1, PMF1, PNKD, POLDIP2, POLR2A, POLR2B, POLR2H, PPM1A, PPM1B, PPP1CA, PPP1CB, PPP1R7, PPP1R9B, PPP2CA, PPP2CB, PPP2R1A, PPP2R1B, PPP2R2A, PPP2R5C, PPP4R3A, PPP5C, PPP6C,
PPT1, PRAF2, PRKAA1, PRKAB1, PRKAG1, PRKAR2A, PRKCA, PRKCD, PRKDC, PSAP, PSEN1, PSMC6, PSMD2, PSMD6, PTGES2, PTK2, PTK2B, PTOV1, PTP4A1, PTPN1, PTPN6, PTPN9, PTRH2, PYCR2, RAB10,
RAB11A, RAB11B, RAB13, RAB14, RAB17, RAB18, RAB19, RAB1A, RAB1B, RAB20, RAB21, RAB23, RAB25, RAB2A, RAB33B, RAB35, RAB3GAP1, RAB3GAP2, RAB43, RAB4A, RAB5A, RAB5B, RAB5C, RAB6A, RAB7A,
RAB8A, RAB9A, RABAC1, RABEP1, RABL2A, RABL3, RABL6, RAC1, RACGAP1, RACK1, RAD23A, RAD23B, RAI14, RALA, RALB, RAN, RANBP1, RANBP17, RANBP9, RANGAP1, RAP1A, RAP1GDS1, RAP2B, RAPGEF4, RASL11A,
RB1, RBBP4, RBX1, RCN2, RDH11, RDH13, REPS1, RFC3, RFT1, RHEB, RHOA, RHOF, RHOG, RHOT1, RHOT2, RIC8A, RIF1, RIMS1, RIN1, RINT1, RMND1, ROCK1, RPL12, RPL13, RPL14,
RPL15, RPL17, RPL18, RPL19, RPL21, RPL22, RPL23, RPL23A, RPL26, RPL27, RPL29, RPL3, RPL35, RPL36, RPL4, RPL5, RPL6, RPL7, RPL8, RPLP1, RPLP2, RPN1, RPN2, RPS14, RPS27,
RPS28, RPS3A, RPS4X, RPS6, RPS6KA1, RPS6KA3, RPS6KA4, RPS6KA5, RPSA, RRAS, RRAS2, RSF1, RSU1, RTN3, RTN4, RUFY1, RUVBL1, RUVBL2, SAR1A, SCAMP1, SCAMP2, SCAMP3, SCAMP4, SCARB2, SCCPDH,
SCFD1, SCFD2, SCO2, SCP2, SCYL1, SDF4, SDHA, SEC22B, SEC23A, SEC31A, SEC61A1, SEC61B, SEC61G, SEL1L, SELENBP1, SEPTIN10, SEPTIN11, SEPTIN14, SEPTIN2, SEPTIN7, SEPTIN8, SEPTIN9, SERBP1, SFT2D2, SFT2D3,
SFXN1, SGK3, SH2D3A, SH3BP1, SH3GL2, SH3GLB1, SH3GLB2, SHB, SHD, SIGMAR1, SKP1, SLC16A1, SLC1A5, SLC25A1, SLC25A10, SLC25A11, SLC25A12, SLC25A13, SLC25A18, SLC25A3, SLC25A33, SLC25A4, SLC25A5, SLC25A6, SLC30A9,
SLC37A4, SLC3A2, SLC7A5, SMAD2, SMAD4, SMC1A, SMC2, SMC3, SMC4, SNAP23, SNAP29, SNAPIN, SNF8, SNPH, SNRPF, SNTB2, SNX1, SNX12, SNX13, SNX14, SNX15, SNX17, SNX2, SNX27, SNX3,
SNX4, SNX5, SNX6, SNX7, SNX8, SNX9, SPAG5, SPC25, SPECC1L, SPTBN1, SPTLC1, SPTLC2, SRP68, SRP72, SRPRB, SRSF2, SSR1, SSR3, SSR4, ST13, STAG1, STAM, STAMBPL1, STARD10, STARD5,
STARD7, STAT1, STAT2, STAT3, STAT5A, STAT5B, STAT6, STEAP3, STIP1, STK38, STK39, STOML2, STT3A, STT3B, STUB1, STX12, STX16, STX17, STX18, STX3, STX4, STX5, STX7, STXBP2, STXBP3,
SUCLA2, SV2A, SWAP70, SYK, SYNE2, SYNGR1, SYNJ2BP, TAGLN2, TAOK1, TAOK3, TAP1, TAP2, TARS2, TBC1D1, TBC1D10B, TBC1D15, TBC1D17, TBC1D4, TBC1D9B, TBCD, TEC, TECR, TELO2, TFRC, TGFBRAP1,
TIMM10, TIMM23, TIMM50, TJP1, TJP2, TLN1, TLN2, TM9SF1, TM9SF2, TM9SF4, TMED1, TMED10, TMED2, TMED9, TMEM109, TMEM161A, TMEM205, TMEM33, TMX1, TNFAIP8, TNK1, TNPO1, TNPO2, TNPO3, TNS2,
TOM1, TOMM22, TOMM70, TOR1AIP1, TP53BP2, TPX2, TRAFD1, TRAP1, TRAPPC3, TRAPPC4, TRAPPC5, TRIM24, TRIM28, TRIP13, TRRAP, TSC1, TSG101, TTC1, TTC19, TTI1, TUBA1B, TUBA1C, TUBB, TUBB2A, TUBB3,
TUBB4A, TUBB4B, TUBB6, TUBGCP2, TUFM, TXLNA, TXLNG, TXN, UBC, UBE2C, UBE3C, UCHL3, UFL1, UHRF1, ULK3, UNC45A, UNC93B1, UQCRC1, UQCRC2, URGCP, USE1, USH1C, USO1, USP7, USP8,
USP9X, VAC14, VAMP3, VAMP7, VAMP8, VAPA, VAPB, VASP, VAT1, VAV2, VCP, VDAC1, VDAC2, VIM, VIPAS39, VPS11, VPS16, VPS18, VPS25, VPS26A, VPS28, VPS29, VPS33A, VPS33B, VPS35,
VPS36, VPS37B, VPS39, VPS45, VPS4A, VPS4B, VPS51, VPS52, VRK1, VTA1, VTI1A, WASF2, WASH2P, WASHC2A, WASHC4, WASHC5, WASL, WDFY1, WDFY3, WLS, WRNIP1, XPO1, XPO4, XPO5, XPO7,
XPOT, XRCC5, YBX1, YIF1A, YKT6, YME1L1, YWHAB, YWHAE, YWHAG, YWHAQ, YWHAZ, ZFPL1, ZFYVE1, ZMPSTE24, ZNG1F, ZW10, ZWILCH, ZWINT
